iModulon: SG_5 iModulon
Species: Mycobacterium tuberculosis H37Rv
Database: iModulonDB, dataset modulome
Function: Single Gene iModulon 5
Category: Single Gene
Overlap with the known regulon: precision 0%, recall 0%
Method: independent component analysis of an RNA expression compendium
Expression variance explained: 0.08%

Member genes:
- Rv1134: hypothetical protein [Nucleotide transport and metabolism]
- Rv2283: hypothetical protein
- Rv2653c: toxin
- moaD1 (Rv3112): molybdenum cofactor biosynthesis protein MoaD [Coenzyme transport and metabolism]
